Organism: Mus musculus
Source: Enrichr library KOMP2 Mouse Phenotypes 2022
Set type: genes associated with a phenotype
Resource: https://www.mousephenotype.org/

Genes (10):
- Rhbdd1 (rhomboid domain containing 1)
- Bahd1 (bromo adjacent homology domain containing 1)
- Plcg2 (phospholipase C, gamma 2)
- Mysm1 (myb-like, SWIRM and MPN domains 1)
- B4galnt3 (beta-1,4-N-acetyl-galactosaminyl transferase 3)
- Duoxa2 (dual oxidase maturation factor 2)
- Asb2 (ankyrin repeat and SOCS box-containing 2)
- Tmem127 (transmembrane protein 127)
- Elk4 (ETS transcription factor ELK4)
- Card11 (caspase recruitment domain family, member 11)

Gene list: Increased T Cell Number (MP:0005015)
